GO term: double-stranded DNA 3'-5' DNA exonuclease activity
Species: Dictyostelium discoideum
Database: Gene Ontology annotations
Description: Catalysis of the sequential cleavage of mononucleotides from a free 3' terminus of a double-stranded DNA molecule.
Identifier: GO:0008311
Synonyms: double-stranded DNA 3'-5' exodeoxyribonuclease activity
Parent terms: is a 3'-5'-DNA exonuclease activity; is a double-stranded DNA exodeoxyribonuclease activity
Aspect: molecular function
Evidence codes: IBA biological aspect of ancestor

Genes annotated directly (1):
- apeA (hypothetical protein): enables, IBA
